GO term: proteoglycan binding
Species: Sus scrofa
Database: Gene Ontology annotations
Description: Binding to a proteoglycan, any glycoprotein in which the carbohydrate units are glycosaminoglycans.
Identifier: GO:0043394
Parent terms: is a protein binding; is a carbohydrate derivative binding
Child terms with annotated genes: chondroitin sulfate proteoglycan binding (1); heparan sulfate proteoglycan binding (10); syndecan binding (5)
Aspect: molecular function
Evidence codes: IBA biological aspect of ancestor; IEA electronic annotation; ISS sequence or structural similarity

Genes annotated directly (2):
- ADA2 (adenosine deaminase 2): enables, IEA; ISS
- FN1 (fibronectin 1): enables, IBA; IEA

Genes annotated directly: enables, IEA (7):
CTSK FCN2 COMP SLIT2 CTSL COL5A1 CTSS

Further genes annotated to more specific terms (14):
PLA2G2D, APOE, SDCBP, GPNMB, PTPRC, LPL, CHRD, HPSE2, HPSE, FBLN7, TNC, AZU1, HRG, PTPRF
